Organism: Homo sapiens
Source: Probes & Drugs

Targets (8):
- APH1A (aph-1A gamma-secretase subunit): cellular pActivity 7.2
- PSENEN (presenilin enhancer, gamma-secretase subunit): cellular pActivity 7.2
- NCSTN (nicastrin): cellular pActivity 7.2
- SLC6A4 (solute carrier family 6 member 4): biochemical pActivity 7.5
- APH1B (aph-1B gamma-secretase subunit): cellular pActivity 7.2
- PSEN1 (presenilin 1): modulator; cellular pActivity 7.2
- PSEN2 (presenilin 2): cellular pActivity 7.2
- KCNH2 (potassium voltage-gated channel subfamily H member 2): cellular pActivity 5.24

Compound: GSM1
